Organism: Homo sapiens
Source: Harmonizome dataset CCLE Cell Line Gene Mutation Profiles
Set type: cell line
Association: gene-cell line associations by mutation of gene in cell line
Measurement: gene mutation by hybrid capture sequencing

Genes (103):
AKAP6 NCOA3 LRP1B JAG1 NEK3 CDKL1 ADGRG4 CXCL12 EIF4B FGFR3 FN1 CDX2 MAML1 PRKDC MLLT6 BIRC2 RIPK3 SRPK1 ERC1 PDE4DIP NCAM1 CDC42BPA RBBP8 EPHA5 HIF1A
GH1 MYH11 AKAP12 HSP90B1 BTG1 PDGFRA BMP4 VEGFC NPRL2 ULK4 TEC FLT4 NR1H2 IL17RD AAK1 NPR1 ADAM28 BMPR1A CTBP2 NCOA4 RPS6KB1 TP53 MAP3K14 TENM1 ABI1
ITPR1 HNF1A KMT2C RECQL4 MELK TMEM123 ILK CNTN6 GUCY2C ADAMTS18 AURKC PI4KB TP63 GRIA3 LASP1 TLK1 FANCB PIK3C2G MAP2K1 PLCG1 BAG6 PAX3 FOXP1 STRADA DNMT3B
MAP3K1 GRB2 NFIA KAT6B HMGA2 MSH2 ATP11A MAP3K5 CACNB2 RELA TRPS1 PI4KA CXCR1 NIM1K ALPK1 DDX1 PIK3C2A ETV1 ITPR2 LATS1 EPHA6 LATS2 MAPK14 CDH1 TTN
MAF NPAT CLTCL1

Gene list: NCCSTCK140
A immortal human stomach-derived cell line cell that has the characteristics: Human cell line derived from stomach cancer. (Cell Line Ontology, CLO_0050803)
